ERG (ETS transcription factor ERG) (part 1 of 5)
Homo sapiens, TFLink, small- and large-scale evidence

Targets (17600):
A1BG, A2M, A2ML1, A3GALT2, A4GALT, AAAS, AACS, AADACL4, AADAT, AAGAB, AAK1, AAMDC, AAMP, AANAT, AAR2, AARD, AARS1, AARS2, AARSD1, AASDH, AASDHPPT, AASS, AATF, ABAT, ABCA1,
ABCA10, ABCA13, ABCA2, ABCA3, ABCA4, ABCA5, ABCA6, ABCA7, ABCA8, ABCB1, ABCB10, ABCB4, ABCB5, ABCB6, ABCB7, ABCB8, ABCB9, ABCC1, ABCC10, ABCC11, ABCC12, ABCC2, ABCC3, ABCC4, ABCC5,
ABCC8, ABCC9, ABCD1, ABCD2, ABCD3, ABCD4, ABCE1, ABCF1, ABCF2, ABCF3, ABCG1, ABCG2, ABCG4, ABCG5, ABCG8, ABHD1, ABHD10, ABHD11, ABHD12, ABHD12B, ABHD13, ABHD14A, ABHD14A-ACY1, ABHD14B, ABHD15,
ABHD16A, ABHD16B, ABHD17A, ABHD17B, ABHD17C, ABHD18, ABHD2, ABHD3, ABHD4, ABHD5, ABHD6, ABHD8, ABI1, ABI2, ABI3, ABI3BP, ABITRAM, ABL1, ABL2, ABLIM1, ABLIM2, ABLIM3, ABR, ABRA, ABRACL,
ABRAXAS1, ABRAXAS2, ABT1, ABTB1, ABTB2, ABTB3, ACAA1, ACAA2, ACACA, ACACB, ACAD10, ACAD11, ACAD8, ACAD9, ACADL, ACADM, ACADS, ACADSB, ACADVL, ACAN, ACAP1, ACAP2, ACAP3, ACAT1, ACAT2,
ACBD3, ACBD4, ACBD5, ACBD6, ACBD7, ACCS, ACCSL, ACD, ACE, ACE2, ACER1, ACER2, ACER3, ACHE, ACIN1, ACKR1, ACKR2, ACKR3, ACKR4, ACKR5, ACLY, ACO1, ACO2, ACOT1, ACOT11,
ACOT12, ACOT13, ACOT2, ACOT4, ACOT6, ACOT7, ACOT8, ACOT9, ACOX1, ACOX2, ACOX3, ACOXL, ACP1, ACP2, ACP3, ACP4, ACP5, ACP6, ACP7, ACRBP, ACSBG1, ACSBG2, ACSF2, ACSF3, ACSL1,
ACSL3, ACSL4, ACSL5, ACSL6, ACSM1, ACSM3, ACSS1, ACSS2, ACSS3, ACTA1, ACTA2, ACTB, ACTC1, ACTG1, ACTG2, ACTL10, ACTL6A, ACTL6B, ACTL8, ACTMAP, ACTN1, ACTN2, ACTN3, ACTN4, ACTR10,
ACTR1A, ACTR1B, ACTR2, ACTR3, ACTR3B, ACTR3C, ACTR5, ACTR6, ACTR8, ACTRT3, ACVR1, ACVR1B, ACVR1C, ACVR2A, ACVR2B, ACVRL1, ACY1, ACY3, ACYP1, ACYP2, ADA, ADA2, ADAD1, ADAD2, ADAM10,
ADAM11, ADAM12, ADAM15, ADAM17, ADAM18, ADAM19, ADAM2, ADAM20, ADAM22, ADAM23, ADAM28, ADAM29, ADAM30, ADAM32, ADAM33, ADAM7, ADAM8, ADAM9, ADAMDEC1, ADAMTS1, ADAMTS10, ADAMTS12, ADAMTS13, ADAMTS14, ADAMTS15,
ADAMTS16, ADAMTS17, ADAMTS18, ADAMTS19, ADAMTS2, ADAMTS20, ADAMTS3, ADAMTS4, ADAMTS5, ADAMTS6, ADAMTS7, ADAMTS8, ADAMTS9, ADAMTSL1, ADAMTSL2, ADAMTSL3, ADAMTSL4, ADAMTSL5, ADAP1, ADAP2, ADAR, ADARB1, ADARB2, ADAT1, ADAT2,
ADAT3, ADCK1, ADCK2, ADCK5, ADCY1, ADCY2, ADCY3, ADCY4, ADCY5, ADCY6, ADCY7, ADCY8, ADCY9, ADCYAP1, ADCYAP1R1, ADD1, ADD2, ADD3, ADGB, ADGRA1, ADGRA2, ADGRA3, ADGRB1, ADGRB2, ADGRB3,
ADGRD1, ADGRD2, ADGRE1, ADGRE2, ADGRE3, ADGRE5, ADGRF1, ADGRF2P, ADGRF3, ADGRF5, ADGRG1, ADGRG2, ADGRG3, ADGRG4, ADGRG5, ADGRG6, ADGRG7, ADGRL1, ADGRL2, ADGRL3, ADGRL4, ADGRV1, ADH1B, ADH1C, ADH4,
ADH5, ADH7, ADHFE1, ADI1, ADIG, ADIPOQ, ADIPOR1, ADIPOR2, ADIRF, ADISSP, ADK, ADM, ADM2, ADM5, ADNP, ADNP2, ADO, ADORA1, ADORA2A, ADORA2B, ADORA3, ADPGK, ADPRH, ADPRHL1, ADPRM,
ADPRS, ADRA1A, ADRA1B, ADRA1D, ADRA2A, ADRA2B, ADRA2C, ADRB1, ADRB2, ADRM1, ADSL, ADSS1, ADSS2, ADTRP, AEBP1, AEBP2, AEN, AFAP1, AFAP1L1, AFAP1L2, AFDN, AFF1, AFF2, AFF3, AFF4,
AFG1L, AFG2A, AFG2B, AFG3L2, AFMID, AFP, AFTPH, AGA, AGAP1, AGAP2, AGAP3, AGAP5, AGAP6, AGBL1, AGBL2, AGBL3, AGBL4, AGBL5, AGER, AGFG1, AGFG2, AGGF1, AGK, AGL, AGMAT,
AGMO, AGO1, AGO2, AGO3, AGO4, AGPAT1, AGPAT2, AGPAT3, AGPAT4, AGPAT5, AGPS, AGR2, AGRN, AGRP, AGT, AGTPBP1, AGTR1, AGTRAP, AGXT, AGXT2, AHCTF1, AHCY, AHCYL1, AHCYL2, AHDC1,
AHI1, AHNAK, AHNAK2, AHR, AHRR, AHSA1, AHSA2P, AHSP, AICDA, AIDA, AIF1, AIF1L, AIFM1, AIFM2, AIFM3, AIG1, AIM2, AIMP1, AIMP2, AIP, AIPL1, AIRE, AIRIM, AJAP1, AJM1,
AJUBA, AK1, AK2, AK3, AK4, AK5, AK6, AK7, AK8, AK9, AKAIN1, AKAP1, AKAP10, AKAP11, AKAP12, AKAP13, AKAP17A, AKAP19, AKAP3, AKAP4, AKAP5, AKAP6, AKAP7, AKAP8, AKAP8L,
AKAP9, AKIP1, AKIRIN1, AKIRIN2, AKNA, AKNAD1, AKR1A1, AKR1B1, AKR1B10, AKR1C3, AKR1C4, AKR1D1, AKR1E2, AKR7A2, AKR7A3, AKR7L, AKT1, AKT1S1, AKT2, AKT3, AKTIP, ALAD, ALAS1, ALB, ALCAM,
ALDH16A1, ALDH18A1, ALDH1A1, ALDH1A2, ALDH1A3, ALDH1B1, ALDH1L1, ALDH1L2, ALDH2, ALDH3A1, ALDH3A2, ALDH3B1, ALDH3B2, ALDH4A1, ALDH5A1, ALDH6A1, ALDH7A1, ALDH8A1, ALDH9A1, ALDOA, ALDOC, ALG1, ALG10, ALG10B, ALG11,
ALG12, ALG13, ALG14, ALG1L2, ALG2, ALG3, ALG5, ALG6, ALG8, ALG9, ALK, ALKAL1, ALKAL2, ALKBH1, ALKBH2, ALKBH3, ALKBH4, ALKBH5, ALKBH6, ALKBH7, ALKBH8, ALLC, ALMS1, ALOX12, ALOX12B,
ALOX15, ALOX15B, ALOX5, ALOX5AP, ALOXE3, ALPG, ALPI, ALPK1, ALPK3, ALPL, ALPP, ALS2, ALS2CL, ALX1, ALX3, ALX4, ALYREF, AMACR, AMBP, AMBRA1, AMD1, AMDHD1, AMDHD2, AMER1, AMER3,
AMFR, AMH, AMHR2, AMIGO1, AMIGO2, AMIGO3, AMMECR1, AMMECR1L, AMN, AMN1, AMOT, AMOTL1, AMOTL2, AMPD1, AMPD2, AMPD3, AMPH, AMT, AMTN, AMY2B, AMZ1, AMZ2, ANAPC1, ANAPC10, ANAPC11,
ANAPC13, ANAPC15, ANAPC16, ANAPC2, ANAPC4, ANAPC5, ANAPC7, ANG, ANGEL1, ANGEL2, ANGPT1, ANGPT2, ANGPT4, ANGPTL1, ANGPTL2, ANGPTL3, ANGPTL4, ANGPTL5, ANGPTL6, ANGPTL7, ANGPTL8, ANHX, ANK1, ANK2, ANK3,
ANKAR, ANKDD1A, ANKDD1B, ANKEF1, ANKFN1, ANKFY1, ANKH, ANKHD1, ANKHD1-EIF4EBP3, ANKIB1, ANKK1, ANKLE1, ANKLE2, ANKMY1, ANKMY2, ANKRA2, ANKRD1, ANKRD10, ANKRD11, ANKRD12, ANKRD13A, ANKRD13B, ANKRD13C, ANKRD13C-DT, ANKRD13D,
ANKRD16, ANKRD17, ANKRD18A, ANKRD18B, ANKRD2, ANKRD20A1, ANKRD20A3P, ANKRD20A4P, ANKRD20A8P, ANKRD22, ANKRD23, ANKRD24, ANKRD26, ANKRD27, ANKRD28, ANKRD29, ANKRD30A, ANKRD30B, ANKRD30BL, ANKRD31, ANKRD33, ANKRD33B, ANKRD34A, ANKRD34B, ANKRD35,
ANKRD36, ANKRD36B, ANKRD36C, ANKRD37, ANKRD39, ANKRD40, ANKRD40CL, ANKRD42, ANKRD44, ANKRD45, ANKRD46, ANKRD49, ANKRD50, ANKRD52, ANKRD53, ANKRD54, ANKRD55, ANKRD6, ANKRD60, ANKRD62, ANKRD63, ANKRD65, ANKRD7, ANKRD9, ANKS1A,
ANKS1B, ANKS3, ANKS6, ANKUB1, ANKZF1, ANLN, ANO1, ANO10, ANO2, ANO3, ANO4, ANO5, ANO6, ANO7, ANO8, ANO9, ANOS1, ANP32A, ANP32B, ANP32E, ANPEP, ANTKMT, ANTXR1, ANTXR2, ANTXRL,
ANXA1, ANXA10, ANXA11, ANXA13, ANXA2, ANXA2R, ANXA3, ANXA4, ANXA5, ANXA6, ANXA7, ANXA8, ANXA9, AOAH, AOC1, AOC2, AOC3, AOPEP, AOX1, AP1AR, AP1B1, AP1G1, AP1G2, AP1M1, AP1M2,
AP1S1, AP1S2, AP1S3, AP2A1, AP2A2, AP2B1, AP2M1, AP2S1, AP3B1, AP3B2, AP3D1, AP3M1, AP3M2, AP3S1, AP3S2, AP4B1, AP4E1, AP4M1, AP4S1, AP5B1, AP5M1, AP5S1, AP5Z1, APAF1, APBA1,
APBA2, APBA3, APBB1, APBB1IP, APBB2, APBB3, APC, APC2, APCDD1, APCDD1L, APEH, APELA, APEX1, APEX2, APH1A, APH1B, API5, APIP, APLF, APLN, APLNR, APLP1, APLP2, APMAP, APOA1,
APOA2, APOA5, APOB, APOBEC2, APOBEC3A, APOBEC3B, APOBEC3C, APOBEC3D, APOBEC3F, APOBEC3G, APOBEC3H, APOBEC4, APOBR, APOC1, APOC2, APOC3, APOC4, APOD, APOE, APOF, APOH, APOL1, APOL2, APOL3, APOL4,
APOL6, APOLD1, APOM, APOO, APOOL, APP, APPBP2, APPL1, APPL2, APRT, APTX, AQP1, AQP10, AQP11, AQP2, AQP3, AQP4, AQP5, AQP6, AQP7, AQR, AR, ARAF, ARAP1, ARAP2,
ARAP3, ARB2A, ARC, ARCN1, AREG, AREL1, ARF1, ARF3, ARF4, ARF5, ARF6, ARFGAP1, ARFGAP2, ARFGAP3, ARFGEF1, ARFGEF2, ARFGEF3, ARFIP1, ARFIP2, ARFRP1, ARG2, ARGLU1, ARHGAP1, ARHGAP10, ARHGAP11A,
ARHGAP11B, ARHGAP12, ARHGAP15, ARHGAP17, ARHGAP18, ARHGAP19, ARHGAP20, ARHGAP21, ARHGAP22, ARHGAP23, ARHGAP24, ARHGAP25, ARHGAP26, ARHGAP27, ARHGAP28, ARHGAP29, ARHGAP30, ARHGAP31, ARHGAP32, ARHGAP33, ARHGAP35, ARHGAP36, ARHGAP39, ARHGAP4, ARHGAP40,
ARHGAP42, ARHGAP44, ARHGAP45, ARHGAP5, ARHGAP6, ARHGAP8, ARHGAP9, ARHGDIA, ARHGDIB, ARHGDIG, ARHGEF1, ARHGEF10, ARHGEF10L, ARHGEF11, ARHGEF12, ARHGEF15, ARHGEF16, ARHGEF17, ARHGEF18, ARHGEF19, ARHGEF2, ARHGEF25, ARHGEF26, ARHGEF28, ARHGEF3,
ARHGEF33, ARHGEF37, ARHGEF38, ARHGEF39, ARHGEF4, ARHGEF40, ARHGEF6, ARHGEF7, ARHGEF9, ARID1A, ARID1B, ARID2, ARID3A, ARID3B, ARID3C, ARID4A, ARID4B, ARID5A, ARID5B, ARIH1, ARIH2, ARIH2OS, ARK2C, ARK2N, ARL1,
ARL10, ARL11, ARL13B, ARL14, ARL14EP, ARL14EPL, ARL15, ARL16, ARL2, ARL2-SNX15, ARL2BP, ARL3, ARL4A, ARL4C, ARL4D, ARL5A, ARL5B, ARL5C, ARL6, ARL6IP1, ARL6IP4, ARL6IP5, ARL6IP6, ARL8A, ARL8B,
ARLN, ARMC1, ARMC10, ARMC12, ARMC2, ARMC3, ARMC5, ARMC6, ARMC7, ARMC8, ARMC9, ARMCX1, ARMCX2, ARMCX3, ARMCX4, ARMCX5, ARMCX6, ARMH1, ARMH3, ARMH4, ARNT, ARNT2, ARPC1A, ARPC1B, ARPC2,
ARPC3, ARPC4, ARPC4-TTLL3, ARPC5, ARPC5L, ARPIN, ARPIN-AP3S2, ARPP19, ARPP21, ARRB1, ARRB2, ARRDC1, ARRDC2, ARRDC3, ARRDC4, ARSA, ARSB, ARSD, ARSF, ARSG, ARSI, ARSJ, ARSK, ARSL, ART3,
ART4, ART5, ARTN, ARV1, ARVCF, ARX, AS3MT, ASAH1, ASAH2, ASAH2B, ASAP1, ASAP2, ASAP3, ASB1, ASB10, ASB13, ASB14, ASB16, ASB18, ASB2, ASB3, ASB4, ASB5, ASB6, ASB7,
ASB8, ASB9, ASCC1, ASCC2, ASCC3, ASCL1, ASCL2, ASCL4, ASCL5, ASDURF, ASF1A, ASF1B, ASGR1, ASGR2, ASH1L, ASH2L, ASIC1, ASIC2, ASIC3, ASIC4, ASL, ASMTL, ASNS, ASNSD1, ASPA,
ASPDH, ASPG, ASPH, ASPHD1, ASPHD2, ASPM, ASPN, ASPNAT, ASPSCR1, ASRGL1, ASS1, ASTE1, ASTL, ASTN1, ASTN2, ASXL1, ASXL2, ASXL3, ASZ1, ATAD1, ATAD2, ATAD2B, ATAD3A, ATAD3B, ATAD3C,
ATAD5, ATAT1, ATCAY, ATE1, ATF1, ATF2, ATF3, ATF4, ATF5, ATF6, ATF6B, ATF7, ATF7-NPFF, ATF7IP, ATF7IP2, ATG10, ATG101, ATG12, ATG13, ATG14, ATG16L1, ATG16L2, ATG2A, ATG2B, ATG3,
ATG4A, ATG4B, ATG4C, ATG4D, ATG5, ATG7, ATG9A, ATG9B, ATIC, ATL1, ATL2, ATL3, ATM, ATMIN, ATN1, ATOH1, ATOH8, ATOSA, ATOSB, ATOX1, ATP10A, ATP10B, ATP10D, ATP11A, ATP11B,
ATP11C, ATP12A, ATP13A1, ATP13A2, ATP13A3, ATP13A4, ATP1A1, ATP1A2, ATP1A3, ATP1A4, ATP1B1, ATP1B2, ATP1B3, ATP23, ATP2A1, ATP2A2, ATP2A3, ATP2B1, ATP2B2, ATP2B3, ATP2B4, ATP2C1, ATP2C2, ATP4A, ATP4B,
ATP5F1A, ATP5F1B, ATP5F1C, ATP5F1D, ATP5F1E, ATP5IF1, ATP5MC1, ATP5MC2, ATP5MC3, ATP5ME, ATP5MF, ATP5MF-PTCD1, ATP5MG, ATP5MJ, ATP5MK, ATP5PB, ATP5PD, ATP5PF, ATP5PO, ATP6AP1, ATP6AP1L, ATP6AP2, ATP6V0A1, ATP6V0A2, ATP6V0A4,
ATP6V0B, ATP6V0C, ATP6V0D1, ATP6V0E1, ATP6V0E2, ATP6V1A, ATP6V1B1, ATP6V1B2, ATP6V1C1, ATP6V1C2, ATP6V1D, ATP6V1E1, ATP6V1E2, ATP6V1F, ATP6V1G1, ATP6V1G2, ATP6V1G2-DDX39B, ATP6V1H, ATP7A, ATP7B, ATP8A1, ATP8A2, ATP8B1, ATP8B2, ATP8B3,
ATP8B4, ATP9A, ATP9B, ATPAF1, ATPAF2, ATPSCKMT, ATR, ATRAID, ATRIP, ATRN, ATRNL1, ATRX, ATXN1, ATXN10, ATXN1L, ATXN2, ATXN2L, ATXN3, ATXN7, ATXN7L1, ATXN7L2, ATXN7L3, ATXN7L3B, AUH, AUNIP,
AUP1, AURKA, AURKAIP1, AURKB, AURKC, AUTS2, AVEN, AVIL, AVL9, AVP, AVPI1, AVPR1A, AVPR1B, AVPR2, AXDND1, AXIN1, AXIN2, AXL, AZGP1, AZI2, AZIN1, AZIN2, AZU1, B2M, B3GALNT1,
B3GALNT2, B3GALT2, B3GALT4, B3GALT5, B3GALT6, B3GAT1, B3GAT2, B3GAT3, B3GLCT, B3GNT2, B3GNT3, B3GNT4, B3GNT5, B3GNT6, B3GNT7, B3GNT8, B3GNT9, B4GALNT1, B4GALNT2, B4GALNT3, B4GALNT4, B4GALT1, B4GALT2, B4GALT3, B4GALT4,
B4GALT5, B4GALT6, B4GALT7, B4GAT1, B9D1, B9D2, BAALC, BABAM1, BABAM2, BACE1, BACE2, BACH1, BACH2, BAD, BAG1, BAG2, BAG3, BAG4, BAG5, BAG6, BAHCC1, BAHD1, BAIAP2, BAIAP2L1, BAIAP2L2,
BAIAP3, BAK1, BAMBI, BANF1, BANF2, BANK1, BANP, BAP1, BAP18, BARD1, BARHL1, BARHL2, BARX1, BARX2, BASP1, BATF, BATF2, BATF3, BAX, BAZ1A, BAZ1B, BAZ2A, BAZ2B, BBC3, BBIP1,
BBLN, BBOF1, BBOX1, BBS1, BBS10, BBS12, BBS2, BBS4, BBS5, BBS7, BBS9, BBX, BCAM, BCAN, BCAP29, BCAP31, BCAR1, BCAR3, BCAS1, BCAS2, BCAS3, BCAS4, BCAT1, BCAT2, BCCIP,
BCDIN3D, BCHE, BCKDHA, BCKDHB, BCKDK, BCL10, BCL11A, BCL11B, BCL2, BCL2A1, BCL2L1, BCL2L10, BCL2L11, BCL2L12, BCL2L13, BCL2L14, BCL2L15, BCL2L2, BCL3, BCL6, BCL6B, BCL7A, BCL7B, BCL7C, BCL9,
BCL9L, BCLAF1, BCLAF3, BCO1, BCO2, BCOR, BCORL1, BCR, BCS1L, BDH1, BDH2, BDKRB1, BDKRB2, BDNF, BDP1, BEAN1, BECN1, BECN2, BEGAIN, BEND2, BEND3, BEND4, BEND5, BEND6, BEND7,
BEST1, BEST2, BEST3, BET1, BET1L, BEX1, BEX3, BEX4, BEX5, BFAR, BFSP1, BFSP2, BGLAP, BGN, BHLHA15, BHLHA9, BHLHE22, BHLHE23, BHLHE40, BHLHE41, BHMT, BHMT2, BICC1, BICD1, BICD2,
BICDL1, BICDL2, BICRA, BICRAL, BID, BIK, BIN1, BIN2, BIN3, BIRC2, BIRC3, BIRC5, BIRC6, BIRC7, BIVM, BIVM-ERCC5, BKGD, BLACE, BLCAP, BLK, BLM, BLMH, BLNK, BLOC1S1, BLOC1S2,
BLOC1S3, BLOC1S4, BLOC1S5, BLOC1S5-TXNDC5, BLOC1S6, BLTP1, BLTP2, BLTP3A, BLTP3B, BLVRA, BLVRB, BLZF1, BMAL1, BMAL2, BMERB1, BMF, BMI1, BMP1, BMP2, BMP2K, BMP3, BMP4, BMP6, BMP7, BMP8A,
BMP8B, BMPER, BMPR1A, BMPR1B, BMPR2, BMS1, BMX, BNC1, BNC2, BNIP1, BNIP2, BNIP3, BNIP3L, BNIPL, BOC, BOD1, BOD1L1, BOD1L2, BOK, BOLA1, BOLA3, BOLL, BOP1, BORA, BORCS5,
BORCS6, BORCS7, BORCS7-ASMT, BORCS8, BPGM, BPHL, BPI, BPIFB1, BPIFB2, BPIFB3, BPIFB4, BPIFB6, BPNT1, BPNT2, BPTF, BRAF, BRAP, BRAT1, BRCA1, BRCA2, BRCC3, BRD1, BRD10, BRD2, BRD3,
BRD3OS, BRD4, BRD7, BRD8, BRD9, BRDT, BRF1, BRF2, BRI3, BRI3BP, BRICD5, BRINP1, BRINP2, BRINP3, BRIP1, BRIX1, BRK1, BRME1, BRMS1, BRMS1L, BROX, BRPF1, BRPF3, BRSK1, BRSK2,
BRWD1, BRWD3, BSCL2, BSDC1, BSG, BSN, BSND, BSPRY, BST1, BST2, BSX, BTAF1, BTBD1, BTBD10, BTBD16, BTBD17, BTBD18, BTBD19, BTBD2, BTBD3, BTBD6, BTBD7, BTBD8, BTBD9, BTC,
BTD, BTF3, BTF3L4, BTG1, BTG2, BTG3, BTG4, BTK, BTLA, BTN1A1, BTN2A1, BTN2A2, BTN3A1, BTN3A2, BTN3A3, BTNL3, BTNL8, BTNL9, BTRC, BUB1, BUB1B, BUB3, BUD13, BUD23, BUD31,
BYSL, BZW1, BZW2, C10orf105, C10orf143, C10orf53, C10orf55, C10orf67, C10orf90, C11orf16, C11orf21, C11orf24, C11orf52, C11orf65, C11orf68, C11orf71, C11orf91, C11orf96, C11orf97, C11orf98, C12orf42, C12orf43, C12orf56, C12orf57, C12orf60,
C12orf76, C13orf46, C14orf119, C14orf132, C14orf180, C14orf39, C14orf93, C15orf40, C15orf61, C15orf62, C16orf46, C16orf54, C16orf86, C16orf89, C16orf90, C16orf95, C17orf100, C17orf107, C17orf113, C17orf58, C17orf67, C17orf75, C18orf21, C18orf32, C18orf54,
C18orf63, C19orf12, C19orf18, C19orf25, C19orf33, C19orf38, C19orf44, C19orf47, C19orf48P, C19orf53, C19orf67, C19orf73, C19orf81, C19orf84, C19orf85, C1D, C1GALT1, C1GALT1C1, C1GALT1C1L, C1orf105, C1orf116, C1orf122, C1orf141, C1orf146, C1orf159,
C1orf162, C1orf167, C1orf174, C1orf185, C1orf198, C1orf21, C1orf210, C1orf216, C1orf226, C1orf232, C1orf35, C1orf50, C1orf52, C1orf53, C1orf54, C1orf56, C1orf74, C1orf87, C1orf94, C1QA, C1QB, C1QBP, C1QC, C1QL1, C1QL2,
C1QL3, C1QL4, C1QTNF1, C1QTNF12, C1QTNF2, C1QTNF3, C1QTNF4, C1QTNF5, C1QTNF6, C1QTNF8, C1QTNF9, C1QTNF9B, C1R, C1RL, C1S, C2, C20orf141, C20orf144, C20orf202, C20orf203, C20orf204, C20orf96, C21orf58, C21orf91, C22orf15,
C22orf23, C22orf31, C22orf39, C22orf42, C22orf46P, C2CD2, C2CD2L, C2CD3, C2CD4A, C2CD4B, C2CD4C, C2CD4D, C2CD5, C2orf15, C2orf42, C2orf68, C2orf69, C2orf72, C2orf76, C2orf80, C2orf81, C2orf92, C3, C3AR1, C3orf18,
C3orf22, C3orf36, C3orf38, C3orf49, C3orf52, C3orf62, C3orf70, C3orf80, C3orf85, C3orf86P, C4A, C4B, C4BPA, C4BPB, C4orf17, C4orf33, C4orf36, C4orf46, C4orf50, C4orf51, C5, C5AR1, C5AR2, C5orf15, C5orf22,
C5orf24, C5orf34, C5orf47, C5orf52, C5orf58, C5orf63, C5orf67, C6orf118, C6orf120, C6orf132, C6orf136, C6orf141, C6orf15, C6orf163, C6orf47, C6orf52, C6orf58, C6orf62, C6orf89, C7orf25, C7orf57, C8G, C8orf33, C8orf34, C8orf44,
C8orf48, C8orf58, C8orf74, C8orf76, C8orf82, C8orf88, C8orf89, C9, C9orf152, C9orf153, C9orf40, C9orf43, C9orf50, C9orf72, C9orf78, C9orf85, CA1, CA10, CA11, CA12, CA13, CA14, CA2, CA3, CA4,
CA5B, CA6, CA7, CA8, CA9, CAAP1, CAB39, CAB39L, CABCOCO1, CABIN1, CABLES1, CABLES2, CABP1, CABP2, CABP4, CABP5, CABP7, CABYR, CACFD1, CACHD1, CACNA1A, CACNA1B, CACNA1C, CACNA1D, CACNA1E,
CACNA1F, CACNA1G, CACNA1H, CACNA1I, CACNA1S, CACNA2D1, CACNA2D2, CACNA2D3, CACNA2D4, CACNB1, CACNB2, CACNB3, CACNB4, CACNG1, CACNG2, CACNG4, CACNG5, CACNG6, CACNG7, CACNG8, CACTIN, CACUL1, CACYBP, CAD, CADM1,
CADM2, CADM3, CADM4, CADPS, CADPS2, CAGE1, CALB1, CALB2, CALCA, CALCB, CALCOCO1, CALCOCO2, CALCR, CALCRL, CALD1, CALHM1, CALHM2, CALHM3, CALHM5, CALHM6, CALM1, CALM2, CALM3, CALML3, CALML4,
CALML5, CALN1, CALR, CALR3, CALU, CALY, CAMK1, CAMK1D, CAMK1G, CAMK2A, CAMK2B, CAMK2D, CAMK2G, CAMK2N1, CAMK2N2, CAMK4, CAMKK1, CAMKK2, CAMKMT, CAMKV, CAMLG, CAMP, CAMSAP1, CAMSAP2, CAMSAP3,
CAMTA1, CAMTA2, CAND1, CAND2, CANT1, CANX, CAP1, CAP2, CAPG, CAPN1, CAPN10, CAPN11, CAPN12, CAPN13, CAPN14, CAPN15, CAPN2, CAPN3, CAPN5, CAPN7, CAPN8, CAPN9, CAPNS1, CAPRIN1, CAPRIN2,
CAPS, CAPS2, CAPSL, CAPZA1, CAPZA2, CAPZB, CARD10, CARD11, CARD14, CARD16, CARD18, CARD19, CARD6, CARD8, CARD9, CARF, CARHSP1, CARINH, CARM1, CARMIL1, CARMIL2, CARMIL3, CARNMT1, CARNS1, CARS1,
CARS2, CARTPT, CASC3, CASD1, CASK, CASKIN1, CASKIN2, CASP1, CASP10, CASP12, CASP14, CASP2, CASP3, CASP4, CASP5, CASP6, CASP7, CASP8, CASP9, CASQ1, CASQ2, CASR, CASS4, CAST, CASTOR1,
CASTOR2, CASTOR3P, CASZ1, CAT, CATIP, CATSPER1, CATSPER2, CATSPER4, CATSPERB, CATSPERD, CATSPERE, CATSPERG, CATSPERQ, CATSPERT, CATSPERZ, CAV1, CAV2, CAV3, CAVIN1, CAVIN2, CAVIN3, CAVIN4, CBARP, CBFA2T2, CBFA2T3,
CBFB, CBL, CBLB, CBLC, CBLL1, CBLN1, CBLN2, CBLN3, CBLN4, CBR1, CBR3, CBR4, CBX1, CBX2, CBX3, CBX4, CBX5, CBX6, CBX7, CBX8, CBY1, CBY3, CC2D1A, CC2D1B, CC2D2A,
CC2D2B, CCAR1, CCAR2, CCBE1, CCDC102A, CCDC102B, CCDC106, CCDC107, CCDC110, CCDC112, CCDC116, CCDC117, CCDC12, CCDC120, CCDC121, CCDC122, CCDC124, CCDC125, CCDC126, CCDC127, CCDC13, CCDC134, CCDC136, CCDC137, CCDC138,
CCDC14, CCDC140, CCDC141, CCDC142, CCDC144A, CCDC144NL, CCDC146, CCDC148, CCDC149, CCDC15, CCDC150, CCDC152, CCDC154, CCDC157, CCDC158, CCDC159, CCDC160, CCDC163, CCDC166, CCDC167, CCDC169, CCDC17, CCDC170, CCDC171, CCDC174,
CCDC175, CCDC177, CCDC178, CCDC18, CCDC180, CCDC181, CCDC182, CCDC183, CCDC184, CCDC185, CCDC186, CCDC187, CCDC188, CCDC190, CCDC191, CCDC192, CCDC194, CCDC195, CCDC196, CCDC197, CCDC198, CCDC200, CCDC22, CCDC24, CCDC25,
CCDC28A, CCDC28A-AS1, CCDC28B, CCDC3, CCDC30, CCDC32, CCDC33, CCDC34, CCDC38, CCDC39, CCDC40, CCDC42, CCDC43, CCDC47, CCDC50, CCDC51, CCDC57, CCDC59, CCDC6, CCDC60, CCDC61, CCDC62, CCDC63, CCDC66, CCDC68,
CCDC69, CCDC7, CCDC70, CCDC71, CCDC71L, CCDC74A, CCDC74B, CCDC77, CCDC78, CCDC8, CCDC80, CCDC81, CCDC82, CCDC83, CCDC85A, CCDC85B, CCDC85C, CCDC86, CCDC87, CCDC88A, CCDC88B, CCDC88C, CCDC89, CCDC9, CCDC90B,
CCDC91, CCDC92, CCDC93, CCDC97, CCDC9B, CCER1, CCER2, CCHCR1, CCK, CCKAR, CCKBR, CCL1, CCL11, CCL14, CCL15, CCL16, CCL17, CCL18, CCL19, CCL2, CCL20, CCL21, CCL22, CCL23, CCL24,
CCL25, CCL26, CCL27, CCL28, CCL3, CCL3L1, CCL4, CCL4L1, CCL5, CCL7, CCM2, CCM2L, CCN1, CCN2, CCN3, CCN4, CCN5, CCNA1, CCNA2, CCNB1, CCNB1IP1, CCNB2, CCNB3, CCNC, CCND1,
CCND2, CCND3, CCNDBP1, CCNE1, CCNE2, CCNF, CCNG1, CCNG2, CCNH, CCNI, CCNI2, CCNJ, CCNJL, CCNK, CCNL1, CCNL2, CCNO, CCNP, CCNQ, CCNT1, CCNT2, CCNY, CCNYL1, CCP110, CCPG1,
CCR1, CCR10, CCR2, CCR3, CCR4, CCR5, CCR6, CCR7, CCR8, CCRL2, CCS, CCSAP, CCSER1, CCSER2, CCT2, CCT3, CCT4, CCT5, CCT6A, CCT6B, CCT7, CCT8, CCZ1, CCZ1B, CD101,
CD109, CD14, CD151, CD160, CD163, CD163L1, CD164, CD164L2, CD177, CD180, CD19, CD1C, CD1D, CD1E, CD2, CD200, CD200R1, CD200R1L, CD207, CD209, CD22, CD226, CD24, CD244, CD247,
CD248, CD27, CD274, CD276, CD28, CD2AP, CD2BP2, CD300A, CD300C, CD300H, CD300LB, CD300LD, CD300LF, CD300LG, CD302, CD320, CD33, CD34, CD36, CD37, CD38, CD3D, CD3E, CD3G, CD4,
CD40, CD40LG, CD44, CD46, CD47, CD48, CD5, CD52, CD53, CD55, CD58, CD59, CD5L, CD6, CD63, CD68, CD69, CD7, CD70, CD72, CD74, CD79A, CD79B, CD80, CD81,
CD82, CD83, CD84, CD86, CD8A, CD8B, CD8B2, CD9, CD93, CD96, CD99, CD99L2, CDA, CDADC1, CDAN1, CDC123, CDC14A, CDC14B, CDC16, CDC20, CDC20B, CDC23, CDC25A, CDC25B, CDC25C,
CDC26, CDC27, CDC34, CDC37, CDC37L1, CDC40, CDC42, CDC42BPA, CDC42BPB, CDC42BPG, CDC42EP1, CDC42EP2, CDC42EP3, CDC42EP4, CDC42EP5, CDC42SE1, CDC42SE2, CDC45, CDC50A, CDC50B, CDC5L, CDC6, CDC7, CDC73, CDCA2,
CDCA3, CDCA4, CDCA5, CDCA7, CDCA7L, CDCA8, CDCP1, CDCP2, CDH1, CDH10, CDH11, CDH12, CDH13, CDH15, CDH16, CDH17, CDH18, CDH19, CDH2, CDH20, CDH22, CDH23, CDH24, CDH26, CDH3,
CDH4, CDH5, CDH6, CDH7, CDH8, CDHR1, CDHR2, CDHR3, CDHR4, CDHR5, CDIN1, CDIP1, CDIPT, CDK1, CDK10, CDK11A, CDK11B, CDK12, CDK13, CDK14, CDK15, CDK16, CDK17, CDK18, CDK19,
CDK2, CDK20, CDK2AP1, CDK2AP2, CDK3, CDK4, CDK5, CDK5R1, CDK5R2, CDK5RAP1, CDK5RAP2, CDK5RAP3, CDK6, CDK7, CDK8, CDK9, CDKAL1, CDKL1, CDKL2, CDKL3, CDKL4, CDKL5, CDKN1A, CDKN1B, CDKN1C,
CDKN2A, CDKN2AIP, CDKN2B, CDKN2C, CDKN2D, CDKN3, CDNF, CDO1, CDON, CDPF1, CDR2, CDR2L, CDS1, CDS2, CDT1, CDV3, CDX1, CDX2, CDYL, CDYL2, CEACAM1, CEACAM16, CEACAM18, CEACAM19, CEACAM20,
CEACAM21, CEACAM3, CEACAM4, CEACAM5, CEACAM7, CEACAM8, CEBPA, CEBPB, CEBPD, CEBPE, CEBPG, CEBPZ, CEBPZOS, CECR2, CEL, CELA1, CELA2B, CELA3A, CELA3B, CELF1, CELF2, CELF3, CELF4, CELF5, CELF6,
CELSR1, CELSR2, CELSR3, CEMIP, CEMIP2, CEMP1, CENATAC, CEND1, CENPA, CENPB, CENPBD1P, CENPC, CENPE, CENPF, CENPH, CENPI, CENPK, CENPL, CENPM, CENPN, CENPO, CENPP, CENPQ, CENPS, CENPS-CORT,
CENPT, CENPU, CENPV, CENPW, CENPX, CEP104, CEP112, CEP120, CEP126, CEP128, CEP131, CEP135, CEP15, CEP152, CEP162, CEP164, CEP170, CEP170B, CEP19, CEP192, CEP20, CEP250, CEP290, CEP295, CEP295NL,
CEP350, CEP41, CEP43, CEP44, CEP55, CEP57, CEP57L1, CEP63, CEP68, CEP70, CEP72, CEP76, CEP78, CEP83, CEP85, CEP85L, CEP89, CEP95, CEP97, CEPT1, CERCAM, CERK, CERKL, CERS1, CERS2,
CERS3, CERS4, CERS5, CERS6, CERT1, CES1, CES2, CES3, CES4A, CES5A, CETN1, CETN2, CETN3, CETP, CFAP100, CFAP119, CFAP126, CFAP141, CFAP144, CFAP157, CFAP161, CFAP184, CFAP20, CFAP206, CFAP20DC,
CFAP210, CFAP221, CFAP251, CFAP263, CFAP276, CFAP298, CFAP298-TCP10L, CFAP299, CFAP300, CFAP36, CFAP410, CFAP418, CFAP43, CFAP44, CFAP45, CFAP46, CFAP52, CFAP53, CFAP54, CFAP57, CFAP58, CFAP61, CFAP65, CFAP68, CFAP69,
CFAP70, CFAP73, CFAP74, CFAP77, CFAP90, CFAP91, CFAP92, CFAP96, CFAP97, CFAP97D1, CFAP97D2, CFAP99, CFB, CFD, CFDP1, CFH, CFHR3, CFHR5, CFL1, CFL2, CFLAR, CFP, CFTR, CGAS, CGB1,
CGB2, CGB7, CGGBP1, CGN, CGNL1, CGREF1, CGRRF1, CH25H, CHAC1, CHAC2, CHAD, CHADL, CHAF1A, CHAF1B, CHAMP1, CHAT, CHCHD1, CHCHD10, CHCHD2, CHCHD3, CHCHD4, CHCHD5, CHCHD6, CHCHD7, CHCT1,
CHD1, CHD1L, CHD2, CHD3, CHD4, CHD5, CHD6, CHD7, CHD8, CHD9, CHDH, CHEK1, CHEK2, CHERP, CHFR, CHGA, CHGB, CHI3L1, CHI3L2, CHIA, CHIC1, CHIC2, CHID1, CHIT1, CHKA,
CHKB, CHKB-CPT1B, CHL1, CHLSN, CHM, CHML, CHMP1A, CHMP1B, CHMP2A, CHMP2B, CHMP3, CHMP4A, CHMP4B, CHMP4C, CHMP5, CHMP6, CHMP7, CHN1, CHN2, CHODL, CHORDC1, CHP1, CHP2, CHPF, CHPF2,
CHPT1, CHRAC1, CHRD, CHRDL1, CHRDL2, CHRM1, CHRM2, CHRM3, CHRM4, CHRM5, CHRNA1, CHRNA2, CHRNA3, CHRNA4, CHRNA5, CHRNA6, CHRNA7, CHRNA9, CHRNB1, CHRNB2, CHRNB4, CHRND, CHRNE, CHRNG, CHST1,
CHST10, CHST11, CHST12, CHST13, CHST14, CHST15, CHST2, CHST3, CHST5, CHST6, CHST7, CHST8, CHST9, CHSY1, CHSY3, CHTF18, CHTF8, CHTOP, CHUK, CHURC1, CHURC1-FNTB, CIAO1, CIAO2A, CIAO2B, CIAO3,
CIAPIN1, CIART, CIB1, CIB2, CIB3, CIB4, CIBAR1, CIBAR2, CIC, CIDEA, CIDEB, CIDEC, CIITA, CILK1, CILP, CILP2, CIMAP1B, CIMAP1C, CIMAP1D, CIMAP2, CIMAP3, CIMIP1, CIMIP2A, CIMIP2B, CIMIP2C,
CIMIP4, CIMIP5, CIMIP6, CINP, CIP2A, CIPC, CIRBP, CIROZ, CIRSR, CISD1, CISD2, CISD3, CISH, CIT, CITED1, CITED2, CITED4, CIZ1, CKAP2, CKAP2L, CKAP4, CKAP5, CKB, CKLF, CKLF-CMTM1,
CKM, CKMT2, CKS1B, CKS2, CLASP1, CLASP2, CLASRP, CLBA1, CLCA1, CLCA4, CLCC1, CLCF1, CLCN1, CLCN2, CLCN3, CLCN4, CLCN5, CLCN6, CLCN7, CLCNKA, CLCNKB, CLDN1, CLDN10, CLDN11, CLDN12,
CLDN14, CLDN15, CLDN16, CLDN18, CLDN19, CLDN2, CLDN23, CLDN25, CLDN3, CLDN4, CLDN5, CLDN6, CLDN7, CLDN8, CLDN9, CLDND1, CLDND2, CLEC10A, CLEC11A, CLEC12A, CLEC12B, CLEC14A, CLEC16A, CLEC17A, CLEC1A,
CLEC1B, CLEC20A, CLEC2A, CLEC2B, CLEC2D, CLEC2L, CLEC3B, CLEC4A, CLEC4C, CLEC4D, CLEC4E, CLEC4G, CLEC4M, CLEC5A, CLEC7A, CLEC9A, CLECL1, CLGN, CLHC1, CLIC1, CLIC3, CLIC4, CLIC5, CLIC6, CLINT1,
CLIP1, CLIP2, CLIP3, CLIP4, CLK1, CLK2, CLK3, CLK4, CLLU1-AS1, CLMB, CLMN, CLMP, CLN3, CLN5, CLN6, CLN8, CLNK, CLNS1A, CLOCK, CLP1, CLPB, CLPP, CLPS, CLPSL1, CLPSL2,
CLPTM1, CLPTM1L, CLPX, CLRN1, CLSPN, CLSTN1, CLSTN2, CLSTN3, CLTA, CLTB, CLTC, CLTCL1, CLU, CLUH, CLUL1, CLVS1, CLVS2, CLXN, CLYBL, CMA1, CMAS, CMBL, CMC1, CMC2, CMC4,
CMIP, CMKLR1, CMKLR2, CMPK1, CMPK2, CMSS1, CMTM1, CMTM2, CMTM3, CMTM4, CMTM5, CMTM6, CMTM7, CMTM8, CMTR1, CMTR2, CMYA5, CNBD1, CNBD2, CNBP, CNDP1, CNDP2, CNEP1R1, CNFN, CNGA1,
CNGA3, CNGA4, CNGB1, CNIH1, CNIH2, CNIH3, CNIH4, CNKSR1, CNKSR2, CNKSR3, CNMD, CNN1, CNN2, CNN3, CNNM1, CNNM2, CNNM3, CNNM4, CNOT1, CNOT10, CNOT11, CNOT12, CNOT2, CNOT3, CNOT4,
CNOT6, CNOT6L, CNOT7, CNOT8, CNOT9, CNP, CNPPD1, CNPY1, CNPY2, CNPY3, CNPY4, CNR1, CNR2, CNRIP1, CNST, CNTD1, CNTFR, CNTLN, CNTN1, CNTN2, CNTN4, CNTN5, CNTN6, CNTNAP1, CNTNAP2,
CNTNAP3B, CNTNAP4, CNTNAP5, CNTRL, CNTROB, COA1, COA3, COA4, COA5, COA6, COA7, COA8, COASY, COBL, COBLL1, COCH, COG1, COG2, COG3, COG4, COG5, COG6, COG7, COG8, COIL,
COL11A1, COL11A2, COL12A1, COL13A1, COL14A1, COL15A1, COL16A1, COL17A1, COL18A1, COL19A1, COL1A1, COL1A2, COL20A1, COL21A1, COL22A1, COL23A1, COL24A1, COL25A1, COL26A1, COL27A1, COL28A1, COL2A1, COL4A1, COL4A2, COL4A3,
COL4A4, COL4A5, COL4A6, COL5A1, COL5A2, COL5A3, COL6A1, COL6A2, COL6A3, COL6A5, COL7A1, COL8A1, COL8A2, COL9A1, COL9A2, COL9A3, COLEC10, COLEC11, COLEC12, COLGALT1, COLGALT2, COLQ, COMMD1, COMMD10, COMMD2,
COMMD3, COMMD3-BMI1, COMMD4, COMMD5, COMMD6, COMMD7, COMMD8, COMMD9, COMP, COMT, COMTD1, COP1, COPA, COPB1, COPB2, COPE, COPG1, COPG2, COPRS, COPS2, COPS3, COPS4, COPS5, COPS6, COPS7A,
COPS7B, COPS8, COPS9, COPZ1, COPZ2, COQ10A, COQ10B, COQ2, COQ3, COQ4, COQ5, COQ6, COQ7, COQ8A, COQ8B, COQ9, CORIN, CORO1A, CORO1B, CORO1C, CORO2A, CORO2B, CORO6, CORO7, CORO7-PAM16,
CORT, COTL1, COX10, COX11, COX14, COX15, COX16, COX17, COX18, COX19, COX20, COX4I1, COX4I2, COX5A, COX5B, COX6A1, COX6A2, COX6B1, COX6B2, COX6C, COX7A1, COX7A2, COX7A2L, COX7B, COX7B2,
COX7C, COX8A, COX8C, COXFA4, COXFA4L2, COXFA4L3, CP, CPA1, CPA3, CPA4, CPA5, CPA6, CPAMD8, CPAP, CPB1, CPB2, CPD, CPE, CPEB1, CPEB2, CPEB3, CPEB4, CPED1, CPLANE1, CPLANE2,
CPLX1, CPLX2, CPLX3, CPM, CPN1, CPN2, CPNE1, CPNE2, CPNE3, CPNE4, CPNE5, CPNE6, CPNE7, CPNE8, CPNE9, CPOX, CPPED1, CPQ, CPS1, CPSF1, CPSF2, CPSF3, CPSF4, CPSF4L, CPSF6,
CPSF7, CPT1A, CPT1B, CPT1C, CPT2, CPTP, CPVL, CPXCR1, CPXM1, CPXM2, CPZ, CR1, CR1L, CR2, CRABP1, CRABP2, CRACD, CRACDL, CRACR2A, CRACR2B, CRADD, CRAMP1, CRAT, CRB1, CRB2,
CRB3, CRBN, CRCP, CREB1, CREB3, CREB3L1, CREB3L2, CREB3L3, CREB3L4, CREB5, CREBBP, CREBL2, CREBRF, CREBZF, CREG1, CREG2, CRELD1, CRELD2, CREM, CRHBP, CRHR1, CRHR2, CRIM1, CRIP1, CRIP2,
CRIP3, CRIPAK, CRIPT, CRIPTO, CRISP2, CRISP3, CRISPLD1, CRISPLD2, CRK, CRKL, CRLF1, CRLF2, CRLF3, CRLS1, CRMP1, CRNKL1, CROCC, CROCC2, CROT, CRPPA, CRTAC1, CRTAM, CRTAP, CRTC1, CRTC2,
CRTC3, CRY1, CRY2, CRYAB, CRYBA1, CRYBA2, CRYBA4, CRYBB1, CRYBB2, CRYBB3, CRYBG1, CRYBG2, CRYBG3, CRYGA, CRYGB, CRYGD, CRYGN, CRYGS, CRYL1, CRYM, CRYZ, CRYZL1, CS, CSAD, CSAG1,
CSDC2, CSDE1, CSE1L, CSF1, CSF1R, CSF2, CSF2RA, CSF2RB, CSF3, CSF3R, CSGALNACT1, CSGALNACT2, CSH1, CSHL1, CSK, CSKMT, CSMD1, CSMD2, CSMD3, CSNK1A1, CSNK1A1L, CSNK1D, CSNK1E, CSNK1G1, CSNK1G2,
CSNK1G3, CSNK2A1, CSNK2A2, CSNK2A2IP, CSNK2B, CSPG4, CSPG5, CSPP1, CSRNP1, CSRNP2, CSRNP3, CSRP1, CSRP2, CSRP3, CST2, CST3, CST6, CST7, CST8, CST9, CSTA, CSTB, CSTF1, CSTF2, CSTF2T,
CSTF3, CSTPP1, CT45A1, CT62, CT83, CTAG2, CTAGE1, CTBP1, CTBP2, CTBS, CTC1, CTCF, CTCFL, CTDNEP1, CTDP1, CTDSP1, CTDSP2, CTDSPL, CTDSPL2, CTF1, CTH, CTHRC1, CTIF, CTLA4, CTNNA1,
CTNNA2, CTNNA3, CTNNAL1, CTNNB1, CTNNBIP1, CTNNBL1, CTNND1, CTNND2, CTNS, CTPS1, CTPS2, CTR9, CTRB1, CTRB2, CTRC, CTRL, CTSA, CTSB, CTSC, CTSD, CTSE, CTSF, CTSG, CTSH, CTSK
